# Bernard-Soulier syndrome ORPHA:274

Organism: Homo sapiens
Source: Enrichr library Orphanet Augmented 2021
Set type: genes associated with a disease
Resource: http://www.orphadata.org/

Genes (102):
- AC018755
- AC079325
- ACRBP (acrosin binding protein)
- ADGRE3 (adhesion G protein-coupled receptor E3)
- AHSP (alpha hemoglobin stabilizing protein)
- ALAS2 (5'-aminolevulinate synthase 2)
- ALOX12 (arachidonate 12-lipoxygenase, 12S type)
- APOBEC3A (apolipoprotein B mRNA editing enzyme catalytic subunit 3A)
- AQP10 (aquaporin 10)
- BEND2 (BEN domain containing 2)
- C11orf21 (chromosome 11 open reading frame 21)
- C19orf38 (chromosome 19 open reading frame 38)
- C3orf86P (chromosome 3 open reading frame 86, pseudogene)
- CABP5 (calcium binding protein 5)
- CEACAM3 (CEA cell adhesion molecule 3)
- CEACAM4 (CEA cell adhesion molecule 4)
- CFP (complement factor properdin)
- CLC (Charcot-Leyden crystal galectin)
- CLEC12A (C-type lectin domain family 12 member A)
- CLEC1B (C-type lectin domain family 1 member B)
- CMTM2 (CKLF like MARVEL transmembrane domain containing 2)
- CMTM5 (CKLF like MARVEL transmembrane domain containing 5)
- CSF3R (colony stimulating factor 3 receptor)
- CTSW (cathepsin W)
- CXCR1 (C-X-C motif chemokine receptor 1)
- CXCR2 (C-X-C motif chemokine receptor 2)
- CXCR2P1 (C-X-C motif chemokine receptor 2 pseudogene 1)
- DDX11L10 (DEAD/H-box helicase 11 like 10 (pseudogene))
- DDX11L9 (DEAD/H-box helicase 11 like 9 (pseudogene))
- DEFA1 (defensin alpha 1)
- DEFA1B (defensin alpha 1B)
- DEFA3 (defensin alpha 3)
- DEFA4 (defensin alpha 4)
- DOK3 (docking protein 3)
- DYTN (dystrotelin)
- EPB42 (erythrocyte membrane protein band 4.2)
- FCGR3B (Fc gamma receptor IIIb)
- FCN1 (ficolin 1)
- FPR1 (formyl peptide receptor 1)
- GATA1 (GATA binding protein 1)
- GFI1B (growth factor independent 1B transcriptional repressor)
- GP1BA (glycoprotein Ib platelet subunit alpha)
- GP1BB (glycoprotein Ib platelet subunit beta)
- GP5 (glycoprotein V platelet)
- GP9 (glycoprotein IX platelet)
- GPBAR1 (G protein-coupled bile acid receptor 1)
- HBA1 (hemoglobin subunit alpha 1)
- HBA2 (hemoglobin subunit alpha 2)
- HBM (hemoglobin subunit mu)
- HBQ1 (hemoglobin subunit theta 1)
- HEMGN (hemogen)
- HK3 (hexokinase 3)
- IFIT1B (interferon induced protein with tetratricopeptide repeats 1B)
- ITGA2B (integrin subunit alpha 2b)
- LGALS12 (galectin 12)
- LILRA1 (leukocyte immunoglobulin like receptor A1)
- LILRA2 (leukocyte immunoglobulin like receptor A2)
- LOXHD1 (lipoxygenase homology PLAT domains 1)
- LY6G6E (lymphocyte antigen 6 family member G6E (pseudogene))
- LY6G6F (lymphocyte antigen 6 family member G6F)
- LYL1 (LYL1 basic helix-loop-helix family member)
- MAX (MYC associated transcriptional regulator X)
- MCEMP1 (mast cell expressed membrane protein 1)
- MEFV (MEFV innate immunity regulator, pyrin)
- MPIG6B (megakaryocyte and platelet inhibitory receptor G6b)
- MPL (MPL proto-oncogene, thrombopoietin receptor)
- NAT8B (N-acetyltransferase 8B (putative, gene/pseudogene))
- NFAM1 (NFAT activating protein with ITAM motif 1)
- NFE2 (nuclear factor, erythroid 2)
- NLRP12 (NLR family pyrin domain containing 12)
- NRGN (neurogranin)
- OR2W3 (olfactory receptor family 2 subfamily W member 3)
- P2RX1 (purinergic receptor P2X 1)
- PADI4 (peptidyl arginine deiminase 4)
- PF4 (platelet factor 4)
- PF4V1 (platelet factor 4 variant 1)
- PGLYRP1 (peptidoglycan recognition protein 1)
- PHOSPHO1 (phosphoethanolamine/phosphocholine phosphatase 1)
- PPBP (pro-platelet basic protein)
- PRAM1 (PML-RARA regulated adaptor molecule 1)
- PROK2 (prokineticin 2)
- PTCRA (pre T cell antigen receptor alpha)
- PTP4A2P2 (PTP4A2 pseudogene 2)
- R3HDM4 (R3H domain containing 4)
- RAB44 (RAB44, member RAS oncogene family)
- RASGRP4 (RAS guanyl releasing protein 4)
- RETN (resistin)
- RGS18 (regulator of G protein signaling 18)
- RUFY1 (RUN and FYVE domain containing 1)
- S100A12 (S100 calcium binding protein A12)
- SCGB1C1 (secretoglobin family 1C member 1)
- SCGB1C2 (secretoglobin family 1C member 2)
- SLC4A1 (solute carrier family 4 member 1 (Diego blood group))
- SLFN14 (schlafen family member 14)
- TMEM91 (transmembrane protein 91)
- TREML1 (triggering receptor expressed on myeloid cells like 1)
- TREML3P (triggering receptor expressed on myeloid cells like 3, pseudogene)
- TRIM58 (tripartite motif containing 58)
- TRPC2 (transient receptor potential cation channel subfamily C member 2 (pseudogene))
- TSPAN16 (tetraspanin 16)
- TSPAN32 (tetraspanin 32)
- TUBB1 (tubulin beta 1 class VI)
